regulation of rDNA heterochromatin formation
Homo sapiens, Gene Ontology annotations

Any process that modulates the rate, frequency, or extent of rDNA heterochromatin formation.

Identifier: GO:0061187
Synonyms: regulation of ribosomal DNA heterochromatin assembly
Parent terms: is a regulation of heterochromatin formation
Regulates: regulates rDNA heterochromatin formation
Child terms with annotated genes: negative regulation of rDNA heterochromatin formation (2)
Aspect: biological process
Evidence codes: IMP mutant phenotype

Shown not to apply (1):
- MACROH2A1 (macroH2A.1 histone): involved in, IMP PMID:24071584

Further genes annotated to more specific terms (2):
- PHF2 (PHD finger protein 2)
- PHF8 (PHD finger protein 8)
